Organism: Gallus gallus
Source: Gene Ontology annotations
Aspect: biological process
Evidence codes: IEA electronic annotation

Genes annotated directly (1):
- GLI3 (GLI family zinc finger 3): involved in, IEA

GO term: thymocyte apoptotic process
Any apoptotic process in a thymocyte, an immature T cell located in the thymus.
Identifier: GO:0070242
Parent terms: is a T cell apoptotic process
